# Absent retinal pigment epithelium

Organism: Homo sapiens
Source: Human Phenotype Ontology gene annotations

Discrete areas of pallor in which the pigment epithelium, choriocapillaris and choroidal pigment are absent.

Genes with this phenotype in their diseases (4):
- GGCX (gamma-glutamyl carboxylase): Pseudoxanthoma elasticum-like skin manifestations with retinitis pigmentosa (ORPHA:436274, very frequent)
- GUCA1A (guanylate cyclase activator 1A): Central areolar choroidal dystrophy (ORPHA:75377, occasional)
- GUCY2D (guanylate cyclase 2D, retinal): Central areolar choroidal dystrophy (ORPHA:75377, occasional)
- PRPH2 (peripherin 2): Central areolar choroidal dystrophy (ORPHA:75377, occasional)

Identifier: HP:0007980
Parent terms: is a Fundus hypopigmentation
